GO term: ubiquitin-specific protease binding
Species: Macaca mulatta
Database: Gene Ontology annotations
Description: Binding to a ubiquitin-specific protease.
Identifier: GO:1990381
Synonyms: deubiquitinase binding; deubiquitinating enzyme binding
Parent terms: is a protease binding
Aspect: molecular function
Evidence codes: IEA electronic annotation

Genes annotated directly: enables, IEA (15):
PARK7, NHERF4, TIFAB, MARCHF6, CLTC, SART3, LCOR, PRKN, AMFR, RAD23A, DERL1, VCP, SYVN1, SPATA2, BAG6
